# G protein-coupled receptor catabolic process (GO:1990172)

Organism: Mus musculus
Source: miEAA, GO Annotations indirect mature

microRNAs (1):
mmu-miR-24-3p
